Organism: Saccharomyces cerevisiae
Source: YeastEnrichr library GO Molecular Function 2018
Set type: genes annotated to a Gene Ontology molecular function

Genes (23):
CDC123 SOD2 TMA19 GEM1 INP52 SAL1 SER2 INP53 YKL033W-A ECM31 CNB1 CMD1 CDC31 PEF1 YNR021W HSP10 CAM1 PRY1 MSH2 DUT1 INP51 RPE1 PMR1

Gene list: metal ion binding (GO:0046872)
